Organism: Homo sapiens
Source: xCell

Signature 1 from BLUEPRINT (9):
- AMPD1 (adenosine monophosphate deaminase 1)
- FKBP2 (FKBP prolyl isomerase 2)
- PNOC (prepronociceptin)
- RNGTT (RNA guanylyltransferase and 5'-phosphatase)
- SPATS2 (spermatogenesis associated serine rich 2)
- SSR4 (signal sequence receptor subunit 4)
- TNFRSF17 (TNF receptor superfamily member 17)
- UBA5 (ubiquitin like modifier activating enzyme 5)
- ZBP1 (Z-DNA binding protein 1)

Signature 2 from BLUEPRINT (134):
- DMTF1 (cyclin D binding myb like transcription factor 1)
- PREB (prolactin regulatory element binding)
- CFAP410 (cilia and flagella associated protein 410)
- CASP10 (caspase 10)
- TRABD (TraB domain containing)
- WDR45 (WD repeat domain 45)
- CD79A (CD79a molecule)
- CDH15 (cadherin 15)
- FKBP2 (FKBP prolyl isomerase 2)
- BMP8B (bone morphogenetic protein 8b)
- FNDC3A (fibronectin type III domain containing 3A)
- ARHGEF16 (Rho guanine nucleotide exchange factor 16)
- LBX1 (ladybird homeobox 1)
- YIPF1 (Yip1 domain family member 1)
- HSF4 (heat shock transcription factor 4)
- GOLGA3 (golgin A3)
- UBA5 (ubiquitin like modifier activating enzyme 5)
- ZNF133 (zinc finger protein 133)
- MIS12 (MIS12 kinetochore complex component)
- KCNN3 (potassium calcium-activated channel subfamily N member 3)
- SPATS2 (spermatogenesis associated serine rich 2)
- SCFD1 (sec1 family domain containing 1)
- GRM4 (glutamate metabotropic receptor 4)
- GRWD1 (glutamate rich WD repeat containing 1)
- RNF103 (ring finger protein 103)
- NPPC (natriuretic peptide C)
- ALPI (alkaline phosphatase, intestinal)
- SEMA6C (semaphorin 6C)
- GUCA1A (guanylate cyclase activator 1A)
- GORASP2 (golgi reassembly stacking protein 2)
- NPPA (natriuretic peptide A)
- MBTPS1 (membrane bound transcription factor peptidase, site 1)
- TNFRSF17 (TNF receptor superfamily member 17)
- ENTPD1 (ectonucleoside triphosphate diphosphohydrolase 1)
- RAD17 (RAD17 checkpoint clamp loader component)
- FAM30A (family with sequence similarity 30 member A)
- SEC62 (SEC62 preprotein translocation factor)
- CLINT1 (clathrin interactor 1)
- USP48 (ubiquitin specific peptidase 48)
- CHST8 (carbohydrate sulfotransferase 8)
- CAMP (cathelicidin antimicrobial peptide)
- HSP90B1 (heat shock protein 90 beta family member 1)
- PRX (periaxin)
- CNKSR1 (connector enhancer of kinase suppressor of Ras 1)
- CUX2 (cut like homeobox 2)
- NDOR1 (NADPH dependent diflavin oxidoreductase 1)
- TBL2 (transducin beta like 2)
- NEUROG1 (neurogenin 1)
- MARS1 (methionyl-tRNA synthetase 1)
- STMN4 (stathmin 4)
- TMEM39A (transmembrane protein 39A)
- ZBP1 (Z-DNA binding protein 1)
- AIPL1 (AIP like 1 HSP90 co-chaperone)
- SEC24A (SEC24 homolog A, COPII component)
- CCNC (cyclin C)
- ITGA8 (integrin subunit alpha 8)
- PRM1 (protamine 1)
- SLC5A2 (solute carrier family 5 member 2)
- RGS1 (regulator of G protein signaling 1)
- PRDM14 (PR/SET domain 14)
- CCDC40 (coiled-coil domain 40 molecular ruler complex subunit)
- UBE2G1 (ubiquitin conjugating enzyme E2 G1)
- TBX4 (T-box transcription factor 4)
- HSPA6 (heat shock protein family A (Hsp70) member 6)
- AVP (arginine vasopressin)
- UFSP2 (UFM1 specific peptidase 2)
- IDE (insulin degrading enzyme)
- AVIL (advillin)
- SRPRB (SRP receptor subunit beta)
- LTB4R2 (leukotriene B4 receptor 2)
- MRPS31 (mitochondrial ribosomal protein S31)
- MANF (mesencephalic astrocyte derived neurotrophic factor)
- NPAS1 (neuronal PAS domain protein 1)
- PTPRS (protein tyrosine phosphatase receptor type S)
- ZPBP (zona pellucida binding protein)
- PRDX4 (peroxiredoxin 4)
- MCTS1 (MCTS1 re-initiation and release factor)
- SS18 (SS18 subunit of BAF chromatin remodeling complex)
- DKKL1 (dickkopf like acrosomal protein 1)
- HAND2 (heart and neural crest derivatives expressed 2)
- SERP1 (stress associated endoplasmic reticulum protein 1)
- CCDC121 (coiled-coil domain containing 121)
- COX6A2 (cytochrome c oxidase subunit 6A2)
- SIX5 (SIX homeobox 5)
- MAPK8IP3 (mitogen-activated protein kinase 8 interacting protein 3)
- RPN2 (ribophorin II)
- TMED10 (transmembrane p24 trafficking protein 10)
- SYT5 (synaptotagmin 5)
- ADM2 (adrenomedullin 2)
- ALG5 (ALG5 dolichyl-phosphate beta-glucosyltransferase)
- TREH (trehalase)
- UBXN4 (UBX domain protein 4)
- B4GALT3 (beta-1,4-galactosyltransferase 3)
- RNF113A (ring finger protein 113A)
- CCDC33 (coiled-coil domain containing 33)
- MAGEF1 (MAGE family member F1)
- SSR4 (signal sequence receptor subunit 4)
- GDF2 (growth differentiation factor 2)
- RGS13 (regulator of G protein signaling 13)
- RAB3A (RAB3A, member RAS oncogene family)
- CRYBB1 (crystallin beta B1)
- TG (thyroglobulin)
- MTDH (metadherin)
- MATN4 (matrilin 4)
- MGAT2 (alpha-1,6-mannosyl-glycoprotein 2-beta-N-acetylglucosaminyltransferase)
- NOS2 (nitric oxide synthase 2)
- KNTC1 (kinetochore associated 1)
- AMPD1 (adenosine monophosphate deaminase 1)
- LAX1 (lymphocyte transmembrane adaptor 1)
- RNGTT (RNA guanylyltransferase and 5'-phosphatase)
- H2BC3 (H2B clustered histone 3)
- CELA2B (chymotrypsin like elastase 2B)
- PNOC (prepronociceptin)
- SLCO5A1 (solute carrier organic anion transporter family member 5A1)
- EBAG9 (estrogen receptor binding site associated antigen 9)
- TNNT3 (troponin T3, fast skeletal type)
- CCNP (cyclin P)
- EPO (erythropoietin)
- CCL25 (C-C motif chemokine ligand 25)
- SLC35B1 (solute carrier family 35 member B1)
- GOLGA4 (golgin A4)
- IRF4 (interferon regulatory factor 4)
- PDIA2 (protein disulfide isomerase family A member 2)
- CRYBB3 (crystallin beta B3)
- SHANK1 (SH3 and multiple ankyrin repeat domains 1)
- CRYGC (crystallin gamma C)
- CCDC88A (coiled-coil and HOOK domain protein 88A)
- IMP4 (IMP U3 small nucleolar ribonucleoprotein 4)
- GMPPA (GDP-mannose pyrophosphorylase A)
- CYP11A1 (cytochrome P450 family 11 subfamily A member 1)
- CD27 (CD27 molecule)
- MAST1 (microtubule associated serine/threonine kinase 1)
- ATF6 (activating transcription factor 6)
- SRP54 (signal recognition particle 54)

Signature 3 from BLUEPRINT (177):
ABCB9, ACBD3, ALG5, ALG9, AMPD1, APOA1, APOC3, ARHGEF16, ARL1, ARSA, AUP1, B4GALT3, BFSP2, BMP8B, C19orf73, CA7, CACNA1S, CASP10, CAV1, CCNC, CCNP, CD180, CD19, CD79A, CD79B,
CEACAM21, CHRNA4, CHRNG, CLCNKB, CNKSR1, CNPY2, CRYBA4, CRYBB1, CSHL1, CSPP1, CUL7, CYBA, CYP11A1, DAD1, DDN, DDOST, DEF8, DNAJC4, DNASE1L2, DOK3, DPAGT1, DRD4, DRD5, ELL, ERGIC3,
FAM30A, FBP2, FCRL2, FGF6, FKBP2, FNDC3A, FTCD, GH2, GLT8D1, GMPPA, GNB3, GOLGB1, GORASP2, GP9, GPR37L1, GPRC5D, GRIN1, HDLBP, HEYL, HSP90B1, IFT52, IGF1, IRGC, ISCU, ITGA8,
KCNN3, KCNQ4, KDELR2, KLC2, KRT10, LBX1, LEFTY2, LMAN1L, LMAN2, LTB4R2, MAGEF1, MANF, MAST1, MIA3, MPIG6B, MTDH, MYH13, MYL2, MYL7, NDOR1, NGLY1, NTRK1, OGFOD2, P2RY4, PABPC4,
PCDHA5, PDE6A, PDIA6, PHOX2A, PICK1, PNOC, POMC, POU3F3, PPIB, PPIL2, PRDX4, PREB, PTGER1, R3HCC1, RAD17, RALY, RASIP1, RAX, RFX2, RGS13, RNF208, RPN1, RPN2, SAP30BP, SEC24A,
SEC61A1, SEC61B, SEC61G, SEC62, SEC63, SERP1, SHBG, SIPA1L3, SIX5, SLC13A2, SLC35B1, SLC35H1, SLC38A10, SLC6A13, SMPD2, SNAPC4, SPATS2, SPCS1, SRPRB, SSR1, SSR4, SURF1, SYT5, TBL2, TBXT,
TERT, THAP4, TIMM17B, TM9SF1, TMED10, TMED9, TMEM59, TNFRSF13B, TNFRSF17, TNNT3, TP73, TSHR, TSSK2, UBA5, UFSP2, UGGT1, UTF1, VPREB1, VPREB3, VSX1, WDR45, YIPF1, YIPF2, ZDHHC4, ZNF133,
ZNF142, ZNF37A

Signature 1 from HPCA (22):
- ZBP1 (Z-DNA binding protein 1)
- TNFRSF17 (TNF receptor superfamily member 17)
- TMEM39A (transmembrane protein 39A)
- CD79A (CD79a molecule)
- KLF15 (KLF transcription factor 15)
- NPAS1 (neuronal PAS domain protein 1)
- ADM2 (adrenomedullin 2)
- TSHR (thyroid stimulating hormone receptor)
- GABRR2 (gamma-aminobutyric acid type A receptor subunit rho2)
- SLC5A2 (solute carrier family 5 member 2)
- PREB (prolactin regulatory element binding)
- GPLD1 (glycosylphosphatidylinositol specific phospholipase D1)
- UBA5 (ubiquitin like modifier activating enzyme 5)
- CNKSR1 (connector enhancer of kinase suppressor of Ras 1)
- RGS13 (regulator of G protein signaling 13)
- PNOC (prepronociceptin)
- FN3K (fructosamine 3 kinase)
- CCL25 (C-C motif chemokine ligand 25)
- KCNN3 (potassium calcium-activated channel subfamily N member 3)
- TP73 (tumor protein p73)
- SSR4 (signal sequence receptor subunit 4)
- VPREB3 (V-set pre-B cell surrogate light chain 3)

Signature 2 from HPCA (38):
- ACBD4 (acyl-CoA binding domain containing 4)
- ADM2 (adrenomedullin 2)
- BMP8B (bone morphogenetic protein 8b)
- CCL25 (C-C motif chemokine ligand 25)
- CD27 (CD27 molecule)
- CD79A (CD79a molecule)
- CFAP410 (cilia and flagella associated protein 410)
- CNKSR1 (connector enhancer of kinase suppressor of Ras 1)
- CNR1 (cannabinoid receptor 1)
- FKBP2 (FKBP prolyl isomerase 2)
- FN3K (fructosamine 3 kinase)
- GABRR2 (gamma-aminobutyric acid type A receptor subunit rho2)
- GPLD1 (glycosylphosphatidylinositol specific phospholipase D1)
- HOOK2 (hook microtubule tethering protein 2)
- HSF4 (heat shock transcription factor 4)
- HSP90B1 (heat shock protein 90 beta family member 1)
- KCNN3 (potassium calcium-activated channel subfamily N member 3)
- KLF15 (KLF transcription factor 15)
- NPAS1 (neuronal PAS domain protein 1)
- PNOC (prepronociceptin)
- PREB (prolactin regulatory element binding)
- RGS13 (regulator of G protein signaling 13)
- RUSF1 (RUS family member 1)
- SEC61A1 (SEC61 translocon subunit alpha 1)
- SERP1 (stress associated endoplasmic reticulum protein 1)
- SIX5 (SIX homeobox 5)
- SLC5A2 (solute carrier family 5 member 2)
- SPATS2 (spermatogenesis associated serine rich 2)
- SSR4 (signal sequence receptor subunit 4)
- TCF3 (transcription factor 3)
- TMEM39A (transmembrane protein 39A)
- TNFRSF17 (TNF receptor superfamily member 17)
- TP73 (tumor protein p73)
- TSHR (thyroid stimulating hormone receptor)
- UBA5 (ubiquitin like modifier activating enzyme 5)
- VPREB3 (V-set pre-B cell surrogate light chain 3)
- WNT1 (Wnt family member 1)
- ZBP1 (Z-DNA binding protein 1)

Signature 3 from HPCA (17):
- SLC5A2 (solute carrier family 5 member 2)
- KCNN3 (potassium calcium-activated channel subfamily N member 3)
- GPLD1 (glycosylphosphatidylinositol specific phospholipase D1)
- PNOC (prepronociceptin)
- SSR4 (signal sequence receptor subunit 4)
- KLF15 (KLF transcription factor 15)
- VPREB3 (V-set pre-B cell surrogate light chain 3)
- RGS13 (regulator of G protein signaling 13)
- ZBP1 (Z-DNA binding protein 1)
- TP73 (tumor protein p73)
- NPAS1 (neuronal PAS domain protein 1)
- CCL25 (C-C motif chemokine ligand 25)
- GABRR2 (gamma-aminobutyric acid type A receptor subunit rho2)
- TNFRSF17 (TNF receptor superfamily member 17)
- CD79A (CD79a molecule)
- ADM2 (adrenomedullin 2)
- CNKSR1 (connector enhancer of kinase suppressor of Ras 1)

Signature 1 from IRIS (9):
AMPD1, KCNN3, PNOC, RGS13, RNGTT, SEC24A, SSR4, TNFRSF17, ZBP1

Signature 2 from IRIS (41):
ADM2, ALG5, AMPD1, ATF6, CCNC, CD79A, EBAG9, FKBP2, FNDC3A, GMPPA, GOLGA3, HSF4, HSP90B1, IMP4, KCNN3, LAX1, LTB4R2, MANF, MAST1, MGAT2, MRPS31, MTDH, PNOC, PREB, RGS13,
RNF113A, RNGTT, SEC24A, SERP1, SPATS2, SRP54, SSR4, TBL2, TMEM39A, TNFRSF17, UBA5, UBE2G1, UBXN4, USP48, YIPF1, ZBP1

Signature 3 from IRIS (19):
RGS13, PREB, FKBP2, CD79A, AMPD1, SEC24A, MTDH, KCNN3, UBE2G1, ZBP1, CCNC, TNFRSF17, TMEM39A, SSR4, RNGTT, UBA5, TSHR, SPATS2, PNOC

Cell type: Plasma cells
